Organism: Danio rerio
Source: Gene Ontology annotations
Aspect: biological process
Evidence codes: IMP mutant phenotype

Genes annotated directly (2):
- il1b (interleukin 1, beta): acts upstream of or within, IMP PMID:24973754
- cxcr2 (C-X-C motif chemokine receptor 2): acts upstream of or within, IMP PMID:23475575

Further genes annotated to more specific terms (3):
fpr1, myd88, syk

GO term: neutrophil activation
The change in morphology and behavior of a neutrophil resulting from exposure to a cytokine, chemokine, cellular ligand, or soluble factor.
Identifier: GO:0042119
Parent terms: is a granulocyte activation
Child terms with annotated genes: neutrophil activation involved in immune response (3)
